Organism: Candida dubliniensis CD36
Source: Gene Ontology annotations
Aspect: molecular function
Evidence codes: IEA electronic annotation

Genes annotated directly (1):
- FTR1 (high-affinity iron permease): enables, IEA

GO term: high-affinity ferrous iron transmembrane transporter activity
Enables the transfer of ferrous iron (Fe(II) or Fe2+) ions from one side of a membrane to the other. In high-affinity transport the transporter is able to bind the solute even if it is only present at very low concentrations.
Identifier: GO:0061840
Synonyms: high affinity ferrous uptake transmembrane transporter activity; high-affinity ferrous iron uptake transmembrane transporter activity
Parent terms: is a ferrous iron transmembrane transporter activity
